Organism: Mus musculus
Source: MSigDB 2026.2.Mm, Mammalian Phenotype Ontology

Members (19):
1700010I14Rik Acrbp Akap3 Akap4 Atp1a4 C2cd6 Catsperd Catsperz Cby3 Cfap157 Cfap45 Fam170a Pcsk4 Ppp3cc Ppp3r2 Prss50 Rnf133 Tmem249 Tsnaxip1

Gene set: MP_ABNORMAL_HYPERACTIVATED_SPERM_MOTILITY
any anomaly in the type of sperm motility that is observed in most sperm recovered from the site of fertilization and is thought to help sperm detach from the oviductal epithelium, reach the site of fertilization, and penetrate the cumulus and zona pellucida of the oocyte; normally, once sperm from most species become hyperactivated, the flagellar beat becomes asymmetrical and higher amplitude, resulting in circular or figure-eight trajectories
Exact source: MP:0009281
